Congenital Disorder of Glycosylation CDG-IId
Rattus norvegicus, PathWhiz, Enrichment Map gene sets

Identifier: PW000555
Note: members projected from human orthologs

Genes (9):
Cmpk1 Cant1 B4galt1 Lalba Ugp2 Galt Nme2 G6pc1 Slc2a1
